# chondroma

Organism: Danio rerio
Source: Alliance of Genome Resources disease annotations
Evidence codes: IEA electronic annotation

A cell type benign neoplasm that is a cartilaginous tumor encapsulated with a lobular growing pattern.

Associated genes (2):
- ptpn11b (protein tyrosine phosphatase non-receptor type 11b): implicated via orthology, IEA based on PTPN11 (Hsa)
- ptpn11a (protein tyrosine phosphatase non-receptor type 11a): implicated via orthology, IEA based on PTPN11 (Hsa)

Further genes annotated to more specific terms (6):
- ext1a (exostosin glycosyltransferase 1a)
- ext1b (exostosin glycosyltransferase 1b)
- ext1c (exostoses (multiple) 1c)
- ext2 (exostosin glycosyltransferase 2)
- extl3 (exostosin like glycosyltransferase 3)
- pth1r (parathyroid hormone 1 receptor)

Identifier: DOID:2602
Synonyms: central chondroma; chondromas; enchondroma; enchondromas
Parent terms: is a cell type benign neoplasm; is a Connective Tissue Neoplasms
Child terms with annotated genes: Chondromatosis (8); Osteochondroma (8)
